paranoid schizophrenia
Drosophila melanogaster, Alliance of Genome Resources disease annotations

A schizophrenia characterized by delusions or auditory hallucinations of persecution or being plotted against without thought disorder, disorganized behavior, or affective flattening.

Identifier: DOID:1229
Synonyms: chronic paranoid schizophrenia; paranoid schizophrenias; paranoid type schizophrenia; paranoid type schizophrenia subchronic state; paraphrenia - late; paraphrenic schizophrenia
Parent terms: is a schizophrenia
Evidence codes: IEA electronic annotation

Associated genes (3):
- Hsc70-1 (Heat shock protein 70 cognate 1): implicated via orthology, IEA based on HSPA1A (Hsa)
- SK (small conductance calcium-activated potassium channel): implicated via orthology, IEA based on KCNN3 (Hsa)
- toy (twin of eyeless): implicated via orthology, IEA based on PAX6 (Hsa)
